Organism: Mus musculus
Source: Mouse Genome Informatics, Mammalian Phenotype annotations of single-gene genotypes

Genes whose perturbation gives this phenotype (47):
- Pyy (peptide YY): Pyy<tm1(cre)Hhzg>/Pyy<tm1(cre)Hhzg> PMID:16680491
- Ad (adult obesity and diabetes): Ad/Ad<+> PMID:420754
- Npffr2 (neuropeptide FF receptor 2): Npffr2<tm1.1Hhzg>/Npffr2<tm1.1Hhzg> PMID:30413707
- Npy6r (neuropeptide Y receptor Y6): Npy6r<tm1Hhzg>/Npy6r<tm1Hhzg> PMID:24411939
- Brs3 (bombesin-like receptor 3): Brs3<tm1Hoh>/Brs3<tm1Hoh> PMID:9367152; Brs3<tm1Jfb>/Brs3<tm1Jfb> PMID:18039774
- Aida (axin interactor, dorsalization associated): Aida<tm1.1Scli>/Aida<tm1.1Scli> PMID:29617643
- Crtc1 (CREB regulated transcription coactivator 1): Crtc1<Gt(XK522)Byg>/Crtc1<Gt(XK522)Byg> PMID:18758446
- Hdc (histidine decarboxylase): Hdc<tm1Nagy>/Hdc<tm1Nagy> PMID:12960041
- Fen1 (flap structure specific endonuclease 1): Fen1<tm2Klng>/Fen1<tm2Klng> PMID:18559501
- Otp (orthopedia homeobox): Otp<M1H>/Otp<+> PMID:29107289
- Snap25 (synaptosomal-associated protein 25): Snap25<tm1.1Bark>/Snap25<tm1.1Bark> PMID:26195742
- Gprc6a (G protein-coupled receptor, family C, group 6, member A): Gprc6a<tm1Ldq>/Gprc6a<tm1Ldq> PMID:19050760
- Gnas (GNAS complex locus): Gnas<tm4Lsw>/Gnas<+> PMID:15883378; Gnas<tm1Lsw>/Gnas<+> PMID:10712433
- Fgl1 (fibrinogen-like protein 1): Fgl1<tm1Cuko>/Fgl1<tm1Cuko> PMID:23483972
- Il18 (interleukin 18): Il18<tm1Aki>/Il18<tm1Aki> PMID:17578927
- Akr1b7 (aldo-keto reductase family 1, member B7): Akr1b7<tm1.1Anm>/Akr1b7<tm1.1Anm> PMID:22851578
- Lztfl1 (leucine zipper transcription factor-like 1): Lztfl1<tm1e(KOMP)Wtsi>/Lztfl1<tm1e(KOMP)Wtsi> PMID:26216965
- Phf6 (PHD finger protein 6): Phf6<tm1.2Avo>/Y PMID:32994169
- Lep (leptin): Lep<m1Yst>/Lep<m1Yst> PMID:21151569
- Dnajb4 (DnaJ heat shock protein family (Hsp40) member B4): Dnajb4<tm1Suky>/Dnajb4<tm1Suky> PMID:35216179
- Adipor1 (adiponectin receptor 1): Adipor1<tm1Dgen>/Adipor1<tm1Dgen> PMID:17327425
- Ces1d (carboxylesterase 1D): Ces1d<tm1Reli>/Ces1d<tm1Reli> PMID:20197051
- Pcsk1 (proprotein convertase subtilisin/kexin type 1): Pcsk1<N222D>/Pcsk1<N222D> PMID:16644867
- Prdx3 (peroxiredoxin 3): Prdx3<tm1Hjha>/Prdx3<tm1Hjha> PMID:21902452
- Ntsr1 (neurotensin receptor 1): Ntsr1<tm1Fer>/Ntsr1<tm1Fer> PMID:12384239
- Lcn2 (lipocalin 2): Lcn2<tm1Aade>/Lcn2<tm1Aade> PMID:20332347
- Vegfb (vascular endothelial growth factor B): Vegfb<em1Ywz>/Vegfb<em1Ywz>
- Esr1 (estrogen receptor 1 (alpha)): Esr1<tm1Ksk>/Esr1<tm1Ksk> PMID:11070086
- Prlh (prolactin releasing hormone): Prlh<tm1Taon>/Prlh<tm1Taon> PMID:19033670
- Htr2c (5-hydroxytryptamine (serotonin) receptor 2C): Htr2c<tm1Jul>/Y PMID:7700379; Htr2c<tm1Jul>/Y PMID:9771748; Htr2c<tm1Jke>/Y PMID:19038216
- Alms1 (ALMS1, centrosome and basal body associated): Alms1<Gt(XH152)Byg>/Alms1<Gt(XH152)Byg> PMID:16000322
- Apoc3 (apolipoprotein C-III): Apoc3<tm1Unc>/Apoc3<tm1Unc> PMID:15734841
- Il11 (interleukin 11): Il11<tm1Moto>/Il11<tm1Moto> PMID:36424386
- Rai1 (retinoic acid induced 1): Rai1<tm1Jrl>/Rai1<+> PMID:20663924
- Gdf15 (growth differentiation factor 15): Gdf15<tm1Breit>/Gdf15<tm1Breit> PMID:23468844
- Nos3 (nitric oxide synthase 3, endothelial cell): Nos3<tm1Plh>/Nos3<tm1Plh> PMID:18413498
- Gh (growth hormone): Gh<Sma1>/Gh<Sma1> PMID:14726450; Gh<Sma1>/Gh<+> PMID:14726450
- Ffar4 (free fatty acid receptor 4): Ffar4<tm1Gdds>/Ffar4<tm1Gdds> PMID:22343897
- Fgf21 (fibroblast growth factor 21): Fgf21<tm1Nit>/Fgf21<tm1Nit> PMID:19589869
- Pnpla2 (patatin-like phospholipase domain containing 2): Pnpla2<tm1Rze>/Pnpla2<tm1Rze> PMID:21857651
- Kdm3a (lysine (K)-specific demethylase 3A): Kdm3a<tm1.1Jsak>/Kdm3a<tm1.1Jsak> PMID:19624751
- Ghr (growth hormone receptor): Ghr<tm1Jjk>/Ghr<tm1Jjk> PMID:15231300
- Sim1 (single-minded family bHLH transcription factor 1): Sim1<tm1Fan>/Sim1<+> PMID:11448938
- Ankrd26 (ankyrin repeat domain 26): Ankrd26<Gt(XK525)Byg>/Ankrd26<Gt(XK525)Byg> PMID:18162531
- Hrh1 (histamine receptor H1): Hrh1<tm1Wtn>/Hrh1<tm1Wtn> PMID:15331534
- Tbc1d1 (TBC1 domain family, member 1): Tbc1d1<Nobq1-NZO/HlBom>/? PMID:11151768
- Ncor2 (nuclear receptor co-repressor 2): Ncor2<Gt(RRM275)Byg>/Ncor2<+> PMID:20371609

Phenotype: increased white adipose tissue amount
increased quantity of fat-storing cells/tissue
Identifier: MP:0000008
Synonyms: increased WAT amount
Parent terms: is a abnormal white adipose tissue amount
